CAAX-protein geranylgeranyltransferase complex
Saccharomyces cerevisiae S288C, Gene Ontology annotations

A heterodimeric enzyme, composed of an alpha and a beta subunit. Participates in the post-translational C-terminal modification of several small GTPases, allowing their targeting to the membrane.

Identifier: GO:0005953
Parent terms: is a intracellular protein-containing complex; is a transferase complex
Aspect: cellular component
Evidence codes: IBA biological aspect of ancestor; IDA direct assay; IEA electronic annotation; NAS non-traceable author statement

Genes annotated directly (2):
- RAM2 (bifunctional protein farnesyltransferase/protein geranylgeranyltransferase): part of, IDA PMID:1400380; NAS PMID:2034682; IBA
- CDC43 (protein geranylgeranyltransferase type I subunit CDC43): part of, IDA PMID:1400380; NAS PMID:2034682; IEA; IBA
